Organism: Homo sapiens
Source: Enrichr library Elsevier Pathway Collection
Set type: genes taking part in a curated pathway
Resource: http://www.transgene.ru/disease-pathways/

Genes (10):
- AKT1 (AKT serine/threonine kinase 1)
- GSK3B (glycogen synthase kinase 3 beta)
- IL12B (interleukin 12B)
- IL12RB1 (interleukin 12 receptor subunit beta 1)
- IL12RB2 (interleukin 12 receptor subunit beta 2)
- JAK2 (Janus kinase 2)
- NFATC1 (nuclear factor of activated T cells 1)
- NFKBIA (NFKB inhibitor alpha)
- PDPK1 (3-phosphoinositide dependent protein kinase 1)
- TYK2 (tyrosine kinase 2)

Gene set: IL12R -> NF-kB/NFATC Signaling
